Gene set: Childhood Synovial Sarcoma
Species: Homo sapiens
Database: Harmonizome dataset DisGeNET Gene-Disease Associations
Link: https://www.disgenet.org/browser/0/1/0/C0279982
Set type: disease
Association: gene-disease associations curated from genetic association studies
Measurement: genetic association by data aggregation from genome-wide association and other genetic association studies

Genes (188):
SMARCA1, ABCB1, IGF2, CXCR4, PAX7, CIC, SNAP23, PIK3CB, CDK4, SS18, NCOA3, TBC1D25, SLC12A3, KCNH4, FGFR2, KIDINS220, SMN1, SOX2, APC, IGF1R, CTNNB1, BRD9, SSX2, ENO2, KCNH8,
ATRX, PDCD1, IL6, CDKN1A, PAX3, RASSF1, AHSA1, CDKN1B, SSX2B, PIAS4, CIB1, KRT7, EWSR1, PROM1, AIMP2, PIEZO1, MAP2K7, ZNF654, PTGS2, MAPK14, TNF, KDM2B, SOX10, CTAG1A, MAGEA1,
TP53, PLK1, TLE1, TAP1, DUSP6, CD38, PIK3CG, GRAP2, REPS2, SS18L2, ELF3, SSX4, PWWP3B, FXYD5, PAX8, RPL34, CD68, BCOR, IL1A, SMARCA2, ATF2, MKI67, POLDIP2, PPRC1, SLC12A9,
SMN2, SLC3A1, NANS, HDAC9, HGF, AXIN2, SYP, ALK, MAGEA4, GINS1, IFNG, SALL2, HLA-C, ADAM17, CD34, EGR1, FZD10, SSX1, MMP9, MLLT10, SRC, FLVCR1, RBBP8, NUPR1, BCL2,
SS18L1, ELK1, KLHL34, SMUG1, EZH2, SMARCB1, NGDN, RASAL3, MAPK3, USP6, FOXM1, MAPK8, SYT1, CCNB3, FOXO1, PTEN, SYCP1, CDKN3, VEGFA, OAT, INHA, MUC1, KIT, MB, NEDD4,
ANKRD36B, IGF1, NKX2-2, PAX2, MED1, TAFAZZIN, BIK, LBH, BANF1, MMP2, YBX1, PCNA, EZR, ERBB2, MIB1, PRM3, PIK3CD, HPSE, TGFB1, CD274, STAT6, CDK9, TSPAN31, TAGLN, PDGFRA,
FOLH1, HLA-A, CCND1, VAMP3, PIK3CA, NR4A3, NME1, VIM, SHCBP1, CDKN2A, MYCN, GSK3B, RAC1, ABCC1, CXCL12, MBD2, CDH1, MMP14, EPHB2, MDM2, CRK, RNF19A, STAT3, EP300, MAPK1,
CD99, HMGA1, MET, SIRT2, HEATR3, ETFA, HMGA2, PRAME, EGFR, CTAG1B, IL1B, SIRT1, S100A4
